Gene set: nfat5b
Species: Danio rerio
Database: FishEnrichr library GO Biological Process 2018
Set type: genes annotated to a Gene Ontology biological process

Genes (53):
- rad21a (RAD21 cohesin complex component a)
- klf4 (KLF transcription factor 4)
- foxa (forkhead box A sequence)
- gdnfa (glial cell derived neurotrophic factor a)
- hivep1 (HIVEP zinc finger 1)
- si:ch73-21k16
- zhx2a (zinc fingers and homeoboxes 2a)
- klf9 (KLF transcription factor 9)
- sox2 (SRY-box transcription factor 2)
- barhl2 (BarH like homeobox 2)
- klf17 (KLF transcription factor 17)
- ssbp4 (single stranded DNA binding protein 4)
- klf13 (KLF transcription factor 13)
- ebf2 (EBF transcription factor 2)
- chuk (component of inhibitor of nuclear factor kappa B kinase complex)
- znf831 (zinc finger protein 831)
- si:ch73-63e15
- nr1d2b (nuclear receptor subfamily 1, group D, member 2b)
- lpin1a (lipin 1a)
- klf11b (KLF transcription factor 11b)
- pcgf1 (polycomb group ring finger 1)
- nr0b2b (nuclear receptor subfamily 0, group B, member 2b)
- sin3ab (SIN3 transcription regulator family member Ab)
- sox7 (SRY-box transcription factor 7)
- ercc3 (ERCC excision repair 3, TFIIH core complex helicase subunit)
- sin3aa (SIN3 transcription regulator family member Aa)
- klf11a (KLF transcription factor 11a)
- ssbp2b (single stranded DNA binding protein 2b)
- kat8 (lysine acetyltransferase 8)
- dpf2 (double PHD fingers 2)
- mysm1 (Myb-like, SWIRM and MPN domains 1)
- sox6 (SRY-box transcription factor 6)
- rargb (retinoic acid receptor, gamma b)
- rarga (retinoic acid receptor gamma a)
- bcl11aa (BCL11 transcription factor A a)
- nr0b2a (nuclear receptor subfamily 0, group B, member 2a)
- jak2a (Janus kinase 2a)
- dpf1 (double PHD fingers 1)
- sox5 (SRY-box transcription factor 5)
- sp9 (sp9 transcription factor)
- ankrd1b (ankyrin repeat domain 1b (cardiac muscle))
- sp7 (Sp7 transcription factor)
- meis3 (myeloid ecotropic viral integration site 3)
- zfpm1 (zinc finger protein, FOG family member 1)
- nfe2l3 (nfe2 like bZIP transcription factor 3)
- bcl11ab (BCL11 transcription factor A b)
- spx (spexin hormone)
- klf1 (KLF transcription factor 1)
- tp53 (tumor protein p53)
- klf8 (KLF transcription factor 8)
- si:rp71-45k5
- klf3 (KLF transcription factor 3)
- dpf3 (double PHD fingers 3)
